# Fat-endothelial cell

Organism: Homo sapiens
Source: Harmonizome dataset Tabula Sapiens Gene-Cell Associations
Set type: cell type
Association: gene-cell type associations by differential expression of gene across cell types
Measurement: gene expression by RNA-seq

endothelial cell from fat associated with CL_0000115 (Tabula Sapiens)

Genes (100):
APOLD1, LIPE, GFOD1, CD36, TNFRSF10D, NOTCH4, BTNL9, GPR146, FABP4, RBP7, EPAS1, FBXO31, HIP1, BMP6, SEMA3G, CRIM1, PIK3R3, DOCK9, SCARB1, PECAM1, LNX1, ICAM4, ABLIM3, DACH1, A2M,
ATOH8, CNTNAP3B, RAPGEF3, ZNF792, PDE2A, TIMP4, SEC14L1, CETP, EFNB2, RCAN1, LIFR, CLDN5, THSD7A, NHERF2, TMTC1, GBP4, SLCO4A1, RNF125, HECW2, MAPK11, MCF2L, CD300LG, EPHA4, ADAM15, GNAZ,
CASKIN2, DLL1, TIE1, TACC1, PTPRM, PALMD, AQP7, LMCD1, SYNE2, GPIHBP1, SHANK3, PREX2, PTPRB, SYN2, CD320, RASGRF2, GIMAP6, ROBO4, NUAK1, NPDC1, RASA4, DNM3, SNAI1, MCTP1, TSPAN7,
GNG11, HEG1, ADRB2, PML, HRCT1, DOC2B, ADCY4, CAV1, VWF, RPGR, LRRC32, SCN4A, PPARG, ST6GALNAC3, GIMAP8, KANK3, ANKRD29, CEP112, NSUN6, GNAI1, MMRN2, SHE, LDB2, ARAP3, NR1H3
